GO term: voltage-gated proton channel activity
Species: Canis lupus familiaris
Database: Gene Ontology annotations
Description: Enables the transmembrane transfer of a proton by a voltage-gated channel. A voltage-gated channel is a channel whose open state is dependent on the voltage across the membrane in which it is embedded.
Identifier: GO:0030171
Synonyms: voltage gated proton channel activity; voltage-dependent proton channel activity
Parent terms: is a proton channel activity; is a voltage-gated monoatomic cation channel activity
Aspect: molecular function
Evidence codes: IBA biological aspect of ancestor; IEA electronic annotation

Genes annotated directly (1):
- HVCN1 (hydrogen voltage gated channel 1): enables, IEA; IBA
